# KDM1A (lysine demethylase 1A)

Organism: Homo sapiens
Source: ChIP-Atlas target genes
Method: ChIP-seq peaks within 1 kb of the transcription start site, averaged over public experiments; at most 1,000 genes are listed

Genes ranked by mean peak score (1000):
ZNF335, OSCAR, NDUFA3, RFX1, USP35, KCTD21, MTRNR2L8, MTRNR2L2, KXD1, PDE4A, UBE2O, AANAT, NLRX1, SGSM1, FXN, DPF1, VPS37D, AHCY, NR6A1, SWSAP1, SLC29A3, PWWP2A, FAM117B, UBFD1, EARS2,
POLR1B, ZDHHC24, ACTN3, ZCCHC14, DRG2, ZDHHC12, COASY, SETD1A, SRRD, HPS4, NACAD, PAK4, CACTIN, NUCKS1, SP7, TKT, CPPED1, PPP1R13L, PPIA, ZEB1, TWF2, PSMD9, HPD, TIGAR, SPATA2,
TIMM9, KIAA0586, SYMPK, FBXL19, CYRIB, GON4L, PGPEP1, ISOC2, SYT11, ARCN1, FOXA3, THUMPD2, ARHGEF1, MTCL2, MEGF9, CHST12, TTC9B, VIM, GTF2H4, MKNK2, PDLIM7, CLK3, BTN3A2, TDRKH, ZNF606,
VPS37C, PNPLA6, GFI1B, SORBS1, CLPB, NBPF1, TMEM248, BOD1, TFDP1, SPHK2, METTL14, IBA57, TJP3, RAB4B, TRMT1, PIGBOS1, PIGB, TFB1M, RPL18, NOS3, CTDSP1, PI16, UBE2J2, TSC1, TCIRG1,
SH2B1, ZNRF1, TBX6, CFAP54, BRAP, ACAD10, DNAJB12, KPNB1, KMT2A, ATG16L1, NAE1, ZNF148, RGPD2, RGPD1, INAFM2, TCTN3, ASAH1, GADD45B, C14orf93, GRK6, LDLRAP1, ZNF773, ZNF234, AKT2, SRXN1,
CDC25B, CDC42BPG, PIN1, CALM2, KIF16B, TRIM26, ACVR2A, TTC38, RCOR3, DHRS13, FCHO1, NPAS4, NCOA6, POM121, SAP30, FNBP1, SHFL, TUFM, SARS1, KANK2, EHBP1L1, CHP1, UBE2L3, CCDC88A, PRRT3,
GRPEL2, NTAN1, PPP1R7, EXD1, SMG7, PASK, GAMT, PRMT1, SNUPN, PTPRA, EPS15, PKDCC, WASF2, SYNJ2, ST6GALNAC6, POLM, SEMA4B, LUC7L2, RMND5A, SAMD1, ZNF419, TIGD1, EIF4E2, H6PD, UCKL1,
FMC1-LUC7L2, SRPK1, TRAPPC3, TCEA2, UBE2Q1, ATE1, ZNF444, GBA1, CCDC22, RC3H2, EFR3A, RNF103-CHMP3, FBXO21, FEM1A, ZSWIM4, TADA1, YJU2, TRMT61A, RAB1A, SMCO4, SLC60A2, ADAMTS14, PAFAH1B1, PRR12, CSRNP1,
MSANTD2, EFNA4, MAZ, SLC38A10, NHERF2, ARHGEF3, RABGGTA, DDX23, PRPSAP1, MYO18A, AP2A2, CASC3, KIF1C, INCA1, PDLIM1, RPL6, DYRK1A, ADAM19, GCDH, MEF2A, ACTA2, PKD2L2, KANSL1, NEK6, ICAM1,
BCL9L, THEM6, IMPA2, PMVK, SH2D5, RABEP2, SNX17, EIF2B4, BLVRB, MEGF8, MRPS5, DPP3, DNMT1, IL1R1, CCDC163, LMTK3, PAFAH2, RPS29, MMACHC, JUP, RPL23A, ZNF687, TMEM237, ANKRD13C, CMIP,
PCID2, CUL4A, ARHGAP28, PCIF1, MIR3667HG, MAD2L1BP, FAM168A, ASAP3, NUDT8, YBEY, UNK, CYLD, SLC12A4, TAF6L, MOV10, BANP, DEPDC5, NRROS, PRCC, CMTR2, PAK1, ARID1A, CDYL, GSPT1, ERRFI1,
HPS1, ZFYVE19, DNAJC17, ERMAP, TCF3, AP1M1, PHF21A, TMEM74B, KDM3A, SIRT4, ZNF546, RAP1GAP, IDI1, BLCAP, TMEM9, TMTC3, CEP290, TMEM243, ATP6V0E2, ARL17B, ARL17A, LARP1, SMN2, SMN1, SLC43A1,
TMEM204, NBN, SPOCD1, CBFA2T2, HDAC7, RAB34, SCNM1, LYSMD1, ZBTB2, PHLDA2, CIZ1, RAB8A, FKBP8, PRRC2B, SNX15, ZSCAN25, BRD2, WDR43, BTRC, MTHFSD, POFUT1, PLAGL2, ATG4D, ARAF, YJU2B,
GTPBP3, CTDP1, SLC25A20, TET1, NEDD1, PRKACA, IFRD2, NKD1, ARAP1, PRKCSH, ODAD3, ZNF668, RAB3IL1, TIMM10, ST3GAL2, ALG8, PLIN3, TMED9, MTRF1, ITGB3BP, EFCAB7, CALCOCO1, AHCYL2, ZNF76, CYB5B,
SRPK2, BAZ2A, WSCD2, CNTRL, PC, UBQLN4, ADRM1, IQSEC3, GSK3B, MLLT10, IGF2BP3, OPA3, RPS14, CAST, FBXO11, WDPCP, MDH1, PLCL1, DNAAF3, ZMPSTE24, ZBTB21, NICOL1, DDIT4, NUDCD1, FBN3,
GALNT10, JAM3, STARD10, RARG, PPP6R1, QTRT2, CCDC191, APBA3, TMC6, AARS2, CRYZL1, ING3, HLCS, HMBOX1, INTS9, TSKU, STARD3NL, ANKRD54, HDAC1, ITSN1, RASA4B, C19orf25, P2RX6, RABL3, GTF2E1,
MAP2K7, EPB41L5, PPFIA3, C19orf73, SREBF2, CBLL1, SLC35E2B, TEX9, VCL, CGB1, H4C3, ACY3, ID3, ADAMTS10, VPS35L, ADA, TRIM59, TESC, PSMB1, C1QTNF6, ST3GAL3, DCT, USP48, STX16, SLC66A3,
DFFA, ZNF865, NCLN, TFPT, PRPF31, SNPH, TMEM115, YWHAE, ATP5F1E, PACSIN3, CEP170, ZBTB47, AP2S1, ZNF646, TADA3, ARPC4-TTLL3, ARPC4, MAP7D1, PICK1, ZNF56P, BAG6, MCIDAS, FAM135A, SUPT7L, SLC4A1AP,
PRELID2, NPHP1, ARHGAP35, TUT4, SCAF8, TIMM21, FBXO15, PHF12, SLF2, LOXL4, TPGS2, NEMF, ADISSP, ZNF582, PPP1R1A, MAP3K3, C5, MARCHF2, SPRING1, RNFT2, HLA-E, RFX7, DOLPP1, GSE1, MATCAP2,
SIRT5, AHCYL1, TTC33, RBBP5, RAB5B, UQCR11, SPECC1, SURF4, HACD3, SDCCAG8, HEATR3, NPRL2, CYB561D2, SLC35B1, CDK9, KHDRBS3, IRF9, ZNF638, ADAR, SNX16, NRXN2, SNRNP25, POLR3K, MRPL24, MELTF,
ICE1, IRF2BP1, NUF2, EIF2D, ATG4C, NDUFB4, UIMC1, NCAM2, SH3GLB2, MICOS13, HSD11B1L, EVA1B, PPP3CA, FNBP1L, PPRC1, NES, MYPOP, TBP, DGAT2, RBPJ, ATXN7L2, TP53RK, EML2, SLC16A3, CCDC69,
DSTYK, EIF3C, GNAL, RIC8B, TSNAXIP1, RANBP10, HYLS1, C16orf95, PCYOX1L, HIP1, SLC26A11, SGSH, BRF1, KLHL32, SLC44A1, YEATS2, RAB39A, MSRB3, RMC1, NFYC, ATXN7L3, WDR74, SIRT1, TMEM63B, MRPL14,
ADAMTSL5, TPM4, PDRG1, CDC25C, RABEP1, DYNLL1, SCML1, ZNF527, PERP, GOSR2, RANBP3, VSTM4, EDEM2, LIX1L, RITA1, DDX54, KBTBD4, PUM2, RHEX, MT2A, GPAM, IKZF4, SLC45A4, IL33R, VPS52,
RPS18, SCN8A, RBL1, CALM3, LSR, IPO4, PCMTD2, TM9SF4, NDUFS3, SMARCAL1, CAMSAP2, ZFYVE1, VANGL2, MRPL54, ZNF337, PGK1, BORCS7, BNIP3L, KAT6A, COQ7, VSTM2L, PFDN4, ANO8, FJX1, PTPN11,
IPO13, NAA16, GLIS2, TKFC, DDB1, DGKI, GTF2H5, GARIN5A, EMC10, UTP11, CEBPG, SS18, CHD8, H4C11, DPM2, TTI2, UBE2V2, PPP5D1P, ZNF2, FAM53C, FAM193B, NREP, UBXN8, AHSA1, PCGF5,
HNRNPF, FAM228B, SEPTIN9, SUSD3, ID1, PNKD, KDM8, FBXO33, ZNF24, DEAF1, FAIM, VIPAS39, CALR3, C19orf44, RAB3A, CGREF1, NDUFS7, NACC1, CDC42EP4, H4C15, H4C14, FARP2, NRDE2, SHOC2, NDRG1,
ZNF862, ANAPC15, H4C12, CELSR2, LAMTOR2, LOC100287896, LIPT2, ZCCHC4, MRPL45, CNOT1, RFX3, CIC, LOC730183, SPNS1, POT1, ZNF821, PPM1D, TMEM59, ZBED5, DCAKD, BOLA1, POLR3B, KMT2B, MAGI3, PHB1,
RAB40B, MVK, ZFAND4, RILPL1, RTTN, BICD1, ANG, ZNF384, BRWD1, ATP8B3, SRCAP, ACIN1, SESN2, POLG, SHBG, KBTBD7, VAV1, ASNS, AP1S1, RPS26, UBTD2, ASF1B, NUDT15, RASA4, ARID4A,
RIN3, ALG14, WDR35, CCNC, GPN3, FAM216A, DST, SLC25A39, FER, KPNA3, TTYH3, SPC24, MAST3, DNAJC18, NBPF15, TOR1A, TNFAIP8, LRRC34, EXOG, SRSF9, CDC42BPB, CELF6, LARS1, HIKESHI, BTBD6,
RGL1, PKM, GP9, ACTR1A, KIFC3, HNRNPD, PPP1R12B, RBIS, RETSAT, SCFD1, CHMP4B, CZIB, PDE4DIP, SMU1, CTDSPL2, PHF19, PATL1, RASGRP2, COPS7B, TRAPPC9, SCAPER, FASTKD1, ZNF184, PIGW, MYO19,
KMT2C, ZNF133, GTPBP2, ALKBH7, SLC39A7, RXRB, JAML, RPGRIP1L, FTO, REEP4, ADCY6, SOD2, OPRL1, RPS6KL1, EIF3CL, SLC35E2A, KDM4A, ZNF287, UBR2, HTR5A, RALBP1, MBD4, IFT122, DYNC1I2, TMEM161A,
TNRC6B, RHBDF1, FMC1, LRP1, ZNF140, SERTAD1, FBXW11, KBTBD6, SMPD3, KCNK15, SELPLG, CRTC2, SLX9, ELL, CSF1, JOSD2, MIER1, UBE2S, SSBP2, MRPL39, BTF3L4, CCNG2, MEX3B, ARID3A, S100A13,
HPS6, RAD52, SLC15A3, CEND1, MARS1, NATD1, CCDC90B, TXN, TCP11L2, SMG8, ZSCAN22, ARHGAP45, AAMP, SAT2, SPOP, PANK3, ARL6, INPP5B, CREM, CNPY3, ZNF565, CAPN2, RGCC, NOP16, HIGD2A,
NOTCH2NLC, ABHD3, CENPF, TMEM181, MED11, DNAJB5, GALNT11, PANK4, PFKM, CBX6, MCM3AP, HIVEP1, STAT6, STX12, KLHL17, CPLX2, NOL8, CENPP, WBP2, ABCA7, TMEM160, FBXO31, NMUR1, ARF3, SLC4A2,
ENTREP3, H2AX, COX7A2L, LPP, NCOA3, FRYL, FAM193A, SLC25A19, IFT38, H4C8, NUDT3, TPGS1, URGCP, PTK2, ABCC5, SMIM13, SRRM2, RAB30, TMEM258, FEN1, MRPS15, VCPIP1, TMEM263, RAC1, GSTA4,
C8orf44-SGK3, SUCLA2, ZNF451, GAS2L1, ELOVL1, CLCC1, IMPA1, XKR7, ZNF84, ARNT, SSBP1, ZNF146, GMPR2, OGFOD1, ZSCAN31, SMAP1, KIAA0319L, PI4K2A, SUFU, SLC25A16, CD2BP2, PRR7, BRMS1L, TSACC, CCT3,
HSPH1, HSDL1, HEMK1, ARPC5, RAB11FIP1, DHX40, B3GALNT2, OSBPL11, ERFE, MAN2A2, FAM3C, CSE1L, CSDE1, UBE4A, ZC3H6, JARID2, UBOX5, FASTKD5, NME1-NME2, NME1, TDRD7, PLCD1, WDR81, SRCIN1, CYB561A3,
BBC3, RPL32, PAXBP1, FAM178B, CCDC146, SLC43A3, CLTB, TMCC1, TGOLN2, IFT70A, TMEM80, ARHGAP9, RALGPS1, GGA1, AP2A1, PRCP, MTF2, HACD1, DNAJA3, ANXA4, TSSC4, JRK, COX7C, ARHGEF16, INVS,
ERP44, MRTO4, EMC1, POLR2J3, SDCBP2, RASSF4, AXL, NSUN3, DHFR2, SH3BP1, NMT1, CEP164, NOSIP, HEXIM1, NDUFA6, RGS19, THRAP3, NFE2L2, ACBD6, CHD1L, C2, PSMG2, PRRG2, CEP57, NFATC4,
GAREM2, ZNF391, DESI2, FRA10AC1, RARB, ANLN, ZNF225, MTRNR2L9, SACK1D, TSC2, NTHL1, GFPT2, TMEM242, FAM76B, SEC62, C1orf159, FSIP1, EFTUD2, DNAAF19, MAF1, MFSD1, ANKRD36, DDIAS, TXNDC12, NAA38
